microRNA set: Breast adenocarcinoma
Species: Homo sapiens
Database: miEAA, MNDR precursor

microRNAs (2):
hsa-mir-16-1, hsa-mir-21
